Gene set: OACM51
Species: Homo sapiens
Database: Harmonizome dataset DepMap CRISPR Gene Dependency
Description: Esophageal Adenocarcinoma cell line (Cancer Dependency Map)
Link: https://depmap.org/portal/cell_line/ACH-001368
Set type: cell line
Association: gene-cell line associations by sensitivity of cell line to gene knockdown
Measurement: relative cell proliferation

Genes (155):
RBM41, SLC16A6, DNTTIP1, TRERF1, TSPYL1, ADK, NFAT5, ZFPM2, KLHDC3, FAM204A, NCOR1, CEP250, PDGFRA, TMEM161B, BTG1, MAPK3, GPBP1, MAPKAPK2, HDAC2, DCAF5, FBXO28, BSG, SAMD9, ALAD, DNAJC22,
HDAC1, POTEM, TUBA3E, EOLA1, ATP2B1, PGP, NR2C2, MAPK14, DHRS13, ZNF84, GPATCH8, TPK1, SPDYE4, ALAS1, PPP1R3F, C1QL4, WSB1, RNFT2, SH3BGRL3, COL2A1, ALG10, PPCDC, CRYBB1, SLC22A7, IPMK,
CITED2, SMIM11, CCDC51, COL1A1, CFDP1, AP5Z1, OR2L5, SMARCD1, ITM2B, VTN, OR2M2, MCTS1, SURF4, LIPT1, ARID4B, IQSEC2, GDPD3, CDCA2, SLC20A1, TMEM11, GPBP1L1, EBI3, SSC4D, SLC16A1, TMUB2,
NEK8, PLEKHG4, UCN2, CCDC9B, ATAD5, UBB, KEAP1, IL21R, DOT1L, OR4C12, UAP1, HEPACAM2, NHLH2, ALG10B, PRKAR1A, SPHK2, NCLN, FURIN, TOB2, TNFRSF12A, OR6P1, EIF3K, EXOC4, H2BC7, MRPL22,
FBXO11, GATAD1, HNRNPA3, TMEM255A, CEP350, INPP5J, SFI1, TMSB4X, PPCS, SEMA4A, RIPK3, CORO6, EZH2, MRPS17, COQ7, LEMD2, SLC7A1, GJB5, STK40, GCSH, TRABD2A, RGS20, GOT2, SMR3A, DDX17,
CLEC18B, IVNS1ABP, OLA1, WSB2, PSMB10, UQCC5, MUC1, DHX58, IGF1R, MIMS1, HK2, ITGA10, TRIM43, B3GAT3, MRPL42, COX14, CABLES1, GNLY, SLC25A1, MEN1, CLDN4, RPIA, CEP85, SPOP, BRWD3,
RSRC2, TIPE2, OSBP2, NTPCR, PRUNE1
